negative regulation of G2/M transition of mitotic cell cycle
Candida albicans SC5314, Gene Ontology annotations

Any signaling pathway that decreases or inhibits the activity of a cell cycle cyclin-dependent protein kinase to modulate the switch from G2 phase to M phase of the mitotic cell cycle.

Identifier: GO:0010972
Synonyms: negative regulation of mitotic entry
Parent terms: is a regulation of G2/M transition of mitotic cell cycle; is a negative regulation of mitotic cell cycle phase transition; is a negative regulation of cell cycle G2/M phase transition
Regulates: negatively regulates G2/M transition of mitotic cell cycle
Child terms with annotated genes: mitotic G2 cell size control checkpoint signaling (1); mitotic G2/M transition checkpoint (14); mitotic cytokinesis checkpoint signaling (3)
Aspect: biological process
Evidence codes: IBA biological aspect of ancestor; IEA electronic annotation

Genes annotated directly (3):
- CAALFM_C105370CA (protein kinase): involved in, IBA
- CAALFM_C106420CA (uncharacterized protein): involved in, IBA
- SWE1 (tyrosine protein kinase): involved in, IBA

Genes annotated directly: acts upstream of or within, IEA (8):
- CDC14 (phosphoprotein phosphatase)
- CDC55 (protein phosphatase 2A regulatory subunit)
- CMK2 (calmodulin-dependent protein kinase)
- HOG1 (mitogen-activated protein kinase)
- PPH21 (phosphoprotein phosphatase 2A catalytic subunit)
- RCK2 (serine/threonine protein kinase)
- SSK1 (mitogen-activated protein kinase kinase kinase)
- TOR1 (phosphatidylinositol kinase-related protein kinase)

Further genes annotated to more specific terms (16):
- CAALFM_C600540WA (uncharacterized protein)
- MEC3 (Mec3p)
- CDC6 (AAA family ATPase)
- MEC1 (protein kinase)
- RAD53 (serine/threonine/tyrosine protein kinase)
- RFC2 (replication factor C subunit 2)
- DDC1 (Ddc1p)
- CAALFM_C402700WA (uncharacterized protein)
- HTA1 (Hta1p)
- MRE11 (MRX complex nuclease subunit)
- GIN4 (protein kinase)
- BMH1 (14-3-3 family protein)
- CAALFM_C208380CA (protein kinase activating protein)
- ORC1 (origin recognition complex subunit 1)
- GIN1 (chromatin-modulating protein)
- DBF2 (serine/threonine-protein kinase)
